# MDP1

Organism: Homo sapiens
Source: Harmonizome dataset Pathway Commons Protein-Protein Interactions
Set type: interacting protein
Association: protein-protein associations from low-throughput or high-throughput protein-protein interaction data
Measurement: association by data aggregation

magnesium-dependent phosphatase 1.  (NCBI Entrez Gene Database, 145553)

Genes (39):
- ACOT11 (acyl-CoA thioesterase 11)
- APOE (apolipoprotein E)
- BAG3 (BAG cochaperone 3)
- BDH2 (3-hydroxybutyrate dehydrogenase 2)
- BOLA2 (bolA family member 2)
- BTF3L4 (basic transcription factor 3 like 4)
- CLU (clusterin)
- DIAPH1 (diaphanous related formin 1)
- DMAC2L (distal membrane arm assembly component 2 like)
- DSTN (destrin, actin depolymerizing factor)
- EEF1B2 (eukaryotic translation elongation factor 1 beta 2)
- EIF4A3 (eukaryotic translation initiation factor 4A3)
- EIF5B (eukaryotic translation initiation factor 5B)
- GADD45GIP1 (GADD45G interacting protein 1)
- GFER (growth factor, augmenter of liver regeneration)
- H1-0 (H1.0 linker histone)
- HIKESHI (heat shock protein nuclear import factor hikeshi)
- KIFBP (kinesin family binding protein)
- MIEN1 (migration and invasion enhancer 1)
- MRPL22 (mitochondrial ribosomal protein L22)
- MRPL23 (mitochondrial ribosomal protein L23)
- MTIF3 (mitochondrial translational initiation factor 3)
- MTRES1 (mitochondrial transcription rescue factor 1)
- MYO18A (myosin XVIIIA)
- NDUFB4 (NADH:ubiquinone oxidoreductase subunit B4)
- NDUFB8 (NADH:ubiquinone oxidoreductase subunit B8)
- NRDC (nardilysin convertase)
- NT5C (5', 3'-nucleotidase, cytosolic)
- OXR1 (oxidation resistance 1)
- PARP4 (poly(ADP-ribose) polymerase family member 4)
- PAXX (PAXX non-homologous end joining factor)
- PRMT1 (protein arginine methyltransferase 1)
- RABGGTB (Rab geranylgeranyltransferase subunit beta)
- RPS15 (ribosomal protein S15)
- SNCA (synuclein alpha)
- SUGT1 (SGT1 assembly cochaperone of MIS12 kinetochore complex)
- SULT1A2 (sulfotransferase family 1A member 2)
- TSLIG1 (tRNA splicing ligase complex subunit 1)
- UFM1 (ubiquitin fold modifier 1)

Link: http://www.ncbi.nlm.nih.gov/gene/145553
